Organism: Homo sapiens
Source: Harmonizome dataset DISEASES Text-mining Gene-Disease Association Evidence Scores
Set type: disease
Association: gene-disease associations from automated text-mining of biomedical literature
Measurement: association by text-mining

Genes (64):
- CENPB (centromere protein B)
- CENPS (centromere protein S)
- CENPC (centromere protein C)
- IFI16 (interferon gamma inducible protein 16)
- PYHIN1 (pyrin and HIN domain family member 1)
- CENPA (centromere protein A)
- XYLT2 (xylosyltransferase 2)
- XYLT1 (xylosyltransferase 1)
- TOP1 (DNA topoisomerase I)
- MNDA (myeloid cell nuclear differentiation antigen)
- UBTF (upstream binding transcription factor)
- IL13RA1 (interleukin 13 receptor subunit alpha 1)
- WDR11 (WD repeat domain 11)
- SNRNP70 (small nuclear ribonucleoprotein U1 subunit 70)
- CLIP1 (CAP-Gly domain containing linker protein 1)
- CENPF (centromere protein F)
- EDN2 (endothelin 2)
- FBLL1 (fibrillarin like rRNA 2'-O-methyltransferase 1)
- AIM2 (absent in melanoma 2)
- LSS (lanosterol synthase)
- GPR176 (G protein-coupled receptor 176)
- TIMP2 (TIMP metallopeptidase inhibitor 2)
- WNT2 (Wnt family member 2)
- COL1A2 (collagen type I alpha 2 chain)
- ALAS2 (5'-aminolevulinate synthase 2)
- GPR162 (G protein-coupled receptor 162)
- SRR (serine racemase)
- MMP1 (matrix metallopeptidase 1)
- IL2RA (interleukin 2 receptor subunit alpha)
- SOD1 (superoxide dismutase 1)
- HNRNPDL (heterogeneous nuclear ribonucleoprotein D like)
- HNRNPA2B1 (heterogeneous nuclear ribonucleoprotein A2/B1)
- TNFRSF21 (TNF receptor superfamily member 21)
- DNAJB1 (DnaJ heat shock protein family (Hsp40) member B1)
- HNRNPC (heterogeneous nuclear ribonucleoprotein C)
- IFNGR1 (interferon gamma receptor 1)
- ATF6 (activating transcription factor 6)
- HLA-DPB1 (major histocompatibility complex, class II, DP beta 1)
- EDN3 (endothelin 3)
- SELPLG (selectin P ligand)
- ATF4 (activating transcription factor 4)
- VCAN (versican)
- EDN1 (endothelin 1)
- BGN (biglycan)
- HLA-DQA1 (major histocompatibility complex, class II, DQ alpha 1)
- CTSG (cathepsin G)
- C4A (complement C4A (Chido/Rodgers blood group))
- ICAM1 (intercellular adhesion molecule 1)
- CCR1 (C-C motif chemokine receptor 1)
- VWF (von Willebrand factor)
- SELE (selectin E)
- FBN1 (fibrillin 1)
- XBP1 (X-box binding protein 1)
- TIMP1 (TIMP metallopeptidase inhibitor 1)
- ETV3 (ETS variant transcription factor 3)
- DCN (decorin)
- F2R (coagulation factor II thrombin receptor)
- CA9 (carbonic anhydrase 9)
- VCAM1 (vascular cell adhesion molecule 1)
- TGFB1 (transforming growth factor beta 1)
- IFNG (interferon gamma)
- CD22 (CD22 molecule)
- COL18A1 (collagen type XVIII alpha 1 chain)
- THBD (thrombomodulin)

Gene list: limited scleroderma
